# MYF5 (myogenic factor 5)

Organism: Homo sapiens
Source: ChEA3 tissue library, retina
Content: genes co-expressed with the factor in samples of this tissue

Co-expressed genes (300):
MYH7, MYF6, MYL2, STAC3, MYH2, NRAP, TCAP, TNNI2, MYL1, MYBPC1, ASB5, MB, TNNC2, AC011513.3, MYH3, MYH13, TNNT3, RP11-100N3.2, ACTA1, SMPX, MRPS18CP4, OR5B3, MYH4, RP11-94P11.3, MYH15,
MYL11, UNC45B, MYOZ1, RP11-489M13.3, CKM, MYL10, EIF4HP2, RP11-284L19.1, RP11-811J10.1, ACTN2, MYOT, IGKV3-7, NEB, OR5AL1, TBX15, MYH1, CSRP3, FUT6, KLHL41, IGHV3-71, PPP1R3A, CMYA5, CALCP, COLQ, IGHJ2,
COX6A2, TNNT2, VN1R91P, RP11-21C4.5, ENO3, AC139085.2, HMGN1P5, STATH, CASQ2, XIRP1, RP1-85D24.2, MYH7B, IGHV3-47, HSPD1P18, LDB3, SCN4A, IGKV1D-16, RAB41, TXLNB, ACTC1, AMPD1, TRBVB, TRBJ1-3, MYLK4, TBC1D3E,
MYH6, MYOZ2, STYXL2, TBC1D3D, DES, TRAJ4, PRAMEF7, RP11-158I9.1, OR4N3P, MPTX1, TNNI1, OR4K13, KLHL40, ANKRD23, MUSTN1, ATP2A1, TRBV12-1, SMYD1, ABRA, IGLV2-18, IGHJ3, RP11-19J5.1, MUC20P1, GTF2F2P2, DUSP13B,
FABP4, ALX4, SLC49A3, MT-ND4, MICF, TBC1D3C, MYOM1, OAT, SH3BGR, AC010655.1, CTXN3, RP11-379K17.2, VN1R1, DUSP29, RSKR, LMOD2, SRL, IGHV1OR15-1, RP11-294C11.4, ADAM24P, MYOZ3, GARIN1B, ADH1C, RPL9P33, TRDV2,
OVCH2, PLVAP, ORM2, IGLV3-27, IGLL5, RP11-109P14.2, FMO7P, IGLV8-61, MYO18A, FHL1, RP11-753C18.8, PPDPFL, FITM1, PSMD10P3, GPR25, FLT1P1, GPR84, IL3RA, OR7D1P, RP11-810K23.9, ASB10, TRBC1, FAM90A3, RP4-620E11.5, NPY6RP,
RP11-328L11.1, CHRNE, FGD3, RPS17P15, RP11-752G15.4, LY6L, MYL5, HJV, DCST2, TRMT112P4, RPS23P8, IGHA2, IGLC1, CFAP44, HRC, RP4-539M6.18, CCL14, RP11-157G21.2, DQX1, RP11-366M4.8, TRAF1, RP11-666A8.11, CASQ1, LMOD3, APOBEC2,
HIGD1AP9, RPL7L1P5, AC124944.4, RP11-320A16.1, IGLV11-55, MTCO1P20, KBTBD13, ADPRHL1, TRAJ8, CAV3, KLKB1, GLYATL3, STMN1P1, COL24A1, AC073621.2, UQCRC2P1, GPAA1P1, TBC1D3I, RP11-69M1.1, RP11-166B2.9, RP11-680G24.7, RP11-958N24.4, PPP1R3E, RP11-481E4.1, MYOG,
MSMB, CACNA1S, YJEFN3, RP11-409C19.2, CROCCP3, UBR2, UBAP1L, HMGN2P36, SYNPO2L, CH17-224D4.1, RP11-1134I14.6, LRRC52, GIPC3, RP11-1167A19.6, IGKV2-24, CHKB-CPT1B, ADCY10P1, GRM6, LENG8, OR2W4P, TRBV28, USP12, RP11-1180F24.1, SDAD1P2, AP3B2,
NDUFA5P10, PRSS38, CH507-9B2.9, SLITRK2, HPRT1P2, MT-ND4L, INSL5, CA3, GPR62, RP11-726G1.1, AVIL, JMJD6, CPT1B, ECHDC2, RYR1, RP11-266L9.3, COQ8A, RP11-934B9.3, RIPK1, NOXRED1, CH17-472G23.4, PLCD4, LMAN1L, TDRD6, IFT172,
TRBJ2-2, SNRPGP17, SNRPCP1, TIPE2, CKMT2, DUXAP1, ACTL9, IL31, RP11-63A23.2, PKMP3, AL355480.1, SAP18P2, CDCA3, SAFB2, TAPT1, TRAJ1, AAK1, LCN6, SYNPO2, FBXO22, TRIM54, GNGT1, BIN1, IGKV6D-21, LRIT3,
RPL7P3, DBIP1, RP1-232L24.1, AF228730.8, RP11-111G20.3, LRP2BP, MARCHF8, IGIP, CEP164, PPTC7, ESR1, SMCO1, IGHJ5, CNGB1, RP11-724O16.1, KCTD7, CATSPER2, DNAJA4, CFAP144P2, OR2E1P, GREM2, RP11-203P23.2, KCNJ10, MTMR9, THEM4
